axon guidance (GO:0007411)
Drosophila melanogaster, FlyEnrichr library GO Biological Process 2018

Set type: genes annotated to a Gene Ontology biological process

Genes (140):
14-3-3epsilon, aay, ab, Abi, Abl, acj6, Acsl, ap, AP-1sigma, babo, beat-Ia, beat-Ib, beat-Ic, beat-IV, beat-Va, beat-Vb, beat-Vc, beat-VI, betaTub60D, brat, bsk, bur, CadN2, Cdk5alpha, chb,
Chi, chic, chif, CkIIalpha, comm, D, dally, Dg, DIP-gamma, dlp, dock, Drl-2, E(z), egh, en, ena, EndoGI, enok, Ephrin, eya, Fas1, Fas2, Fas3, fend, fog,
for, Glt, grn, gt, gukh, haf, Hrb27C, Hsc70-4, hts, jeb, Khc, kis, kuz, LanA, Lis-1, lola, Mau2, meigo, Mical, mid, mirr, Moe, msps, mys, N,
Nedd4, NetA, NetB, NiPp1, not, Oli, Pak, pdm3, PlexA, PlexB, pod1, Pp1-87B, Psc, ptc, Ptp10D, Ptp4E, Ptp52F, Ptp69D, Ptpmeg, Rab6, Rac1, ras, retn, Rho1, RhoGAP100F,
RhoGAP93B, RhoGEF64C, robo1, robo2, robo3, run, sas, sbb, SCAR, scb, Sdc, Sec15, Sema1a, seq, shg, sim, sm, Smox, SoxN, spz5, Src64B, stan, Sulf1, Ten-a, Ten-m,
Tig, Trim9, trio, trol, ttv, tup, tutl, unc-104, Unc-115a, unc-5, uzip, velo, Wnk, Xe7, XNP
